Organism: Saccharomyces cerevisiae S288C
Source: Gene Ontology annotations
Aspect: molecular function
Evidence codes: IEA electronic annotation

Genes annotated directly (1):
- VHC1 (Vhc1p): enables, IEA

GO term: chloride:monoatomic cation symporter activity
Enables the transfer of a solute or solutes from one side of a membrane to the other according to the reaction: cation(out) + Cl-(out) = cation(in) + Cl-(in).
Identifier: GO:0015377
Parent terms: is a chloride transmembrane transporter activity; is a monoatomic anion:monoatomic cation symporter activity
Child terms with annotated genes: potassium:chloride symporter activity (1)
